Transcription factor: PPARD (peroxisome proliferator activated receptor delta)
Species: Homo sapiens
Database: ChEA3 tissue library, lymphatic
Content: genes co-expressed with the factor in samples of this tissue

Co-expressed genes (300):
GNAS, HK2, SRM, TMEM214, PPRC1, YTHDF1, CD55, PATL1, PPTC7, TENT4A, SCAMP2, LARP1, TICAM1, FAM193A, USP36, AC010733.5, SPEN, SCAF4, IGKV1-6, PLEKHG2, POGZ, AC004824.1, AC004824.2, SMAD3, EZR,
TNFAIP6, STK35, ACTMAP, AP000936.1, MEF2D, B4GALT1, KDM6B, CCR7, AC131263.1, VSIG1, SIPA1L1, RP11-603J24.9, CTD-2370N5.3, NECTIN4-AS1, FGF9, MGRN1, PRDM2, ARID5B, ATXN2, CRTC2, ZCCHC2, HIVEP2, PRG4, CYP2F2P, MAP3K9,
OR7E115P, STC1, REL, ZSWIM6, GSK3A, SLC7A1, PRRC2C, CREBBP, CAPNS1, RUBCN, PRDM4, F8A1, CXCL5, SLC6A16, DCAKD, SEMA4B, EP300, CCNI, ZNF385A, MED14, ZNF165, ZDHHC9, IRF4, SERPINB2, NFATC2,
SULT2B1, KMT2A, RPLP2, CD44, TBC1D25, TPCN1, AC005086.2, BRD4, SETD5, PTP4A1, IGHV2-26, ZBTB21, ZNF865, CAPN8, ZHX2, RP11-712B9.6, ATAT1, IL1B, HIVEP1, BRPF3, GATAD2B, CSNK1D, MAMLD1, G0S2, PPP1R13B,
PHACTR2P1, SKI, PABPC1, CSNK1E, OTUD4, SLC43A3, RAI1, GID4, VAC14, SMG7, CTD-2017C7.3, PPIF, CTD-2369P2.12, RP4-612B18.3, ANKRD11, ZC3H7A, IGLJ3, UBE2R2, PAM16, FAM229A, ZNF384, ATP5MFP6, SETD2, ISG20L2, RARA,
SETD1A, IL1A, RP11-62J1.3, RP11-1113L8.6, CLCF1, SGPP2, SPRY4, UBAP1, PLAU, PPDPF, CCNK, GIT1, CTA-276O3.4, PPP1R10, RAB7A, MTRNR2L2, SYNGR2, LARP4B, SRSF4, SESN3, CXCL3, PYGO2, GTPBP2, NDE1, SAP18P3,
TP53BP2, VWA7, BICRA, TMEM63B, WHAMM, GABBR1, IGKV1OR2-108, MLXIP, CYSTM1, ZBTB4, IGLV5-37, ZNF580, PAPPA, GABRP, UBE2H, IGKJ5, RAPGEFL1, PI4K2A, ANKRD13C-DT, RANBP10, TXNDC11, SUSD4, UBALD2, HLA-U, PNPLA5,
DVL3, FAM89B, ANKRD53, PIP5K1A, AL691477.1, MROH3P, SLC31A1, FBXW4, PLAGL1, NUAK2, PLAGL2, CXCL1, DNAJC19P5, PROSER3, ZFAND3, ATXN7, SLC48A1, MAPK1IP1L, CBLC, APEX1, CTD-2583A14.11, WIZ, POM121C, SKIC2, LAMP1,
AC007347.1, SEC24A, CLIP1, ETV6, MXI1, AC073657.1, NKAIN1, LDLRAD1, RPS25, ALOX12P2, SLC8B1, ADAT3, ZXDB, TRAPPC14, SPIRE2, KCNK1, CCDC120, TAF4B, TRPV3, MT-ND4L, TLK1, CNKSR1, HSPA5, TOB2, CCNO,
STAU1, OR7E26P, AP000580.1, C12orf42, RRAGC, AHCYL1, LAPTM5, AKR1B10P2, IGKJ3, PMEPA1, RELA, FOXP1, GPR20, MED26, IGKV3D-20, TAB2, FOSL1, RELB, IGKV1D-43, TRAV8-6, IGLV9-49, TESK1, NSD3, CRY2, SLAIN2,
SCAMP4, CTD-2521M24.13, UNK, SAMD4B, SLC2A1, GLIS3, CYP2B7P, FOXF1, NIPA2, BACH1, CLPTM1, CSNK2A2, PLEKHA1, SCGB3A2, AL132640.1, NONOP2, AC145212.2, POU5F1, XPO6, ZNF574, DCST2, MTRNR2L6, RP5-1022E24.6, PHF1, SLC12A6,
PABPC4, ZC3H12D, ZDHHC8, IGKV3D-7, IGKJ4, USP24, WASF2, ZNF142, AC024060.1, ACRBP, GP1BA, DNAJB2, AC107081.1, MTRNR2L10, ANKHD1-EIF4EBP3, USB1, FARP2, ARRDC5, NKRF, WNK1, BCL3, ZNF175, IGLV2-5, CLINT1, SH3KBP1
